# response to insulin-like growth factor stimulus

Organism: Mus musculus
Source: Gene Ontology annotations
Aspect: biological process
Evidence codes: IDA direct assay; IEA electronic annotation; ISS sequence or structural similarity

Any process that results in a change in state or activity of a cell or an organism (in terms of movement, secretion, enzyme production, gene expression, etc.) as a result of an insulin-like growth factor stimulus.

Genes annotated directly (5):
- Phex (phosphate regulating endopeptidase homolog, X-linked): involved in, IEA
- Akt1 (Akt serine/threonine kinase 1): involved in, ISS
- Xbp1 (X-box binding protein 1): involved in, IDA PMID:17612490
- Casp3 (caspase 3): involved in, IEA
- Bace1 (beta-site APP cleaving enzyme 1): involved in, IEA

Identifier: GO:1990418
Parent terms: is a response to hormone
